# selp

Organism: Homo sapiens
Source: Harmonizome dataset GeneRIF Biological Term Annotations
Set type: biological term
Association: gene-biological term associations from literature-supported statements describing functions of genes
Measurement: association by literature curation

selectin P (granule membrane protein 140kDa, antigen CD62). This gene encodes a 140 kDa protein that is stored in the alpha-granules of platelets and Weibel-Palade bodies of endothelial cells. This protein redistributes to the plasma membrane during platelet activation and degranulation and mediates the interaction of activated endothelial cells or platelets with leukocytes. The membrane protein is a calcium-dependent receptor that binds to sialylated forms of Lewis blood group carbohydrate antigens on neutrophils and monocytes. Alternative splice variants may occur but are not well documented. [provided by RefSeq, Jul 2008] (NCBI Entrez Gene Database, 6403)

Genes (20):
SELL, ALOX5, SELENOP, DEFB126, SELPLG, P2RY12, IRAK3, ITGB3, LY96, TUBA1A, NCF2, SELP, SERPINI1, IRAK1, SELE, ITGB2, NFKB1, SOD1, ITGA2B, STAT1
